Organism: Homo sapiens
Source: Probes & Drugs

Targets (4):
- OPRL1 (opioid related nociceptin receptor 1): partial agonist; biochemical pActivity 8.07
- OPRD1 (opioid receptor delta 1): partial agonist; biochemical pActivity 8.8
- OPRK1 (opioid receptor kappa 1): agonist; biochemical pActivity 8.25
- OPRM1 (opioid receptor mu 1): partial agonist; biochemical pActivity 8.67

Compound: BU08028
